BBS9
Homo sapiens, miEAA, NPInter precursor

microRNAs (3):
- hsa-mir-411
- hsa-mir-206
- hsa-mir-194-2
